# Gordon Holmes syndrome

Organism: Saccharomyces cerevisiae S288C
Source: Alliance of Genome Resources disease annotations
Evidence codes: IEA electronic annotation

An inherited metabolic disorder characterized by progressive cognitive decline, dementia, hypogonadotropic hypogonadism, and variable movement disorders resulting from disordered ubiquitination that has material basis in homozygous or compound heterozygous mutation in the RNF216 gene on chromosome 7p22.1.

Associated genes (1):
- NTE1 (lysophospholipase): implicated via orthology, IEA based on PNPLA6 (Hsa), sws (Dme)

Identifier: DOID:0111587
Synonyms: CAHH; cerebellar ataxia and hypogonadotropic hypogonadism; cerebellar ataxia-hypogonadism syndrome; deficiency of luteinizing hormone-releasing hormone with ataxia; GDHS; LHRH deficiency and ataxia
Parent terms: is a autosomal recessive disease; is a cerebellar ataxia; is a hypogonadotropic hypogonadism; is a inherited metabolic disorder
